# gga-miR-12246-3p

Organism: Gallus gallus
Source: miRDB v6.0
Method: targets predicted by MirTarget, scored from 50 to 100; a score above 80 is most likely real

Predicted targets, score 80 to 90 (225):
TMEM243, PCDH10, SLC25A3, ERBIN, OVOL3, TBXT, NR4A3, PPP1R12A, QKI, ZNF800, NOTCH2, AP1S2, UBE2G1, CA2, DDX5, NOC3L, ARK2N, CCDC47, NRXN3, CTDSPL, ZBTB7C, DPY19L4, PPP1R3A, USP7, HAPLN1,
EML5, MED13L, KPNA3, RAD51B, TBC1D15, XKR6, IPMK, DAAM2, PCGF5, PRDM15, MFSD4B, BICC1, POLDIP3, SAMD8, MTMR9, BEND4, RAB33B, TMX3, DAGLA, SHC4, TAPT1, ATP1B4, MYLK4, TMEM87B, SIX5,
EIF2AK3, AEBP2, ZAP1, SET, TRHDE, UBTD2, PIK3IP1, TTC39B, PUM2, SYT14, NR2C2, PLEKHH2, RORA, SMAD5, INSIG2, DYRK2, RDH10, SREK1IP1, KALRN, FBXL17, CALCOCO2, LPGAT1, DYL1, HMGCS1, P2RY12,
BCAT1, KLF7, TBLX1, ARID4A, SNRPN, GARRE1, PURA, PTPN3, CARF, NCOA6, SMURF2, ZNF644, FOXO1, HPGDS, DNAJC9, TGFBR3, MGAT4B, MYORG, NEBL, PDE4D, APBB2, PIK3R3, PSMB4, BSG, RAB21,
JPH1, VSTM2A, DNTT, GPAM, PTPN12, BMP7, HACD1, LPAR4, KLHL31, PCDH17, SEBOX, HSPA4L, MEF2A, LOC416086, EHF, ITGB1, VNN2, PNLDC1, PCM1, MRPS6, PCMTD1, GABRA2, ATP23, CYBRD1, TRAPPC2,
MARCHF4, SPRED2, TTC39C, CFLAR, GTF2H5, ITGBL1, ARAP2, FCHO2, ADAM10, ABHD18, DZIP1L, METTL14, RC3H1, RABGAP1L, PLXNA2, NEK7, RUNDC3B, TCF15, CCZ1, CNTN4, KIF5C, LIPA, SLC39A12, RMDN2, FGF14,
TMEM65, ZFHX3, CDH2, LOC421965, TXNRD2, FAM222B, BNIP3L, CNOT4, PPP2R3A, UBE2V2, NXPH1, GABRG2, ELK4, DCLRE1A, PAG1, RECK, CLOCK, ACO2, SLC43A2, SCYL2, SRP9, MAP3K1, MFSD1, LOC423240, PRRX2,
PNISR, CLCN1, RALA, S1PR3, FSBP, DCLK1, SCN1A, AGPAT3, EDIL3, SCML4, SDR16C6, GTF2B, STAG1, YBX1, SIMC1, PRR16, PLEKHF2, RFC3, UHRF1, PCDH18, TCEB1, SLC51AL, PRKCDBP, CALM2, RHBDL3,
CCDC80, FEM1C, SPATA18, ATP9A, BICD1, ZBTB10, VIPR1, PTPN21, ETNK1, MAPK9, JMJD1C, RPRD1A, STAG3, ARL4C, SS18, ITGA2, AQP9, IMPA1, ZNF592, MALSU1, DUSP27, ZYG11B, SKP1, COL26A1, PLCE1

Predicted targets, score 90 to 100 (125):
PRDM4, ABRACL, ADGRL4, FAM168B, BBX, SLC9A6, DGKH, CCNT2, PAXBP1, SAYSD1, GAS7, THAP12, DHX33, MLXIP, RBM15, EPYC, DR1, CCSER1, REPS2, NUDT19, CNOT2, KDM6A, PLK2, ANAPC10, NUP210,
KIF13A, WDR37, USH1G, TSHZ2, TTLL1, OPA1, FRS2, ERLIN2, LSM6, CSMD1, SNX20, ARF4, HPGD, PNN, NAA50, BAALC, GABRA4, MACC1, KCND2, PRDM5, EPB41L3, TGFB2, CCSER2, COL19A1, SATB1,
VCL, NUFIP2, FOXL1, NUP155, ARHGEF10, KCNT2, USP24, SOUL, PTPRC, SGPL1, CHD7, CNOT6L, LOC100858777, ZBTB18, ACP1, ACADSB, VIM, FAM46D, VEGFRKDRL, ACBD3, SDF2L1, SIM2, CDK6, RASA1, MCM6,
CPSF6, SIM1, FLRT2, RGS12, GLCCI1, ZMYM4, NOX4, CEP170, RUMY1, MYSM1, THSD4, NECAB1, FSHB, PPARA, FUT9, BDNF, HVCN1, ADAM22, INSR, KCNA6, ST13, RAP1A, OTUD7A, CAT, APOPT1,
CLMN, EPS8, HOOK3, ADGRF4, CASK, AFTPH, ADAMDEC1, SUSD6, RBM27, MAP3K9, IQSEC1, TBC1D22A, DNER, NEXMIF, WDR41, STIM2, NEUROG1, KCNMA1, VPS4B, MBTPS2, SLC1A3, CADM2, MKX, FIGN, TP73

Transcript models since retired from RefSeq, score 80 or more (225):
XM_001232100, XM_003643032, XM_004935338, XM_004935357, XM_004935380, XM_004936666, XM_004937253, XM_004937722, XM_004937723, XM_004937725, XM_004937731, XM_004938021, XM_004938282, XM_004939933, XM_004939934, XM_004940450, XM_004942633, XM_004944269, XM_004945799, XM_004947772, XM_004947774, XM_004949035, XM_004949174, XM_015273697, XM_015274273,
XM_015275297, XM_015275298, XM_015275682, XM_015275926, XM_015275955, XM_015276104, XM_015276194, XM_015276239, XM_015276826, XM_015277346, XM_015277561, XM_015277592, XM_015278117, XM_015278219, XM_015278297, XM_015278298, XM_015278887, XM_015278888, XM_015278889, XM_015278894, XM_015279003, XM_015279004, XM_015280040, XM_015280233, XM_015280494,
XM_015281155, XM_015281161, XM_015281171, XM_015281573, XM_015281985, XM_015282004, XM_015282005, XM_015282006, XM_015282007, XM_015282008, XM_015282565, XM_015282570, XM_015282582, XM_015282595, XM_015282854, XM_015283801, XM_015283803, XM_015283854, XM_015283857, XM_015283860, XM_015283863, XM_015283967, XM_015283970, XM_015283971, XM_015283972,
XM_015283973, XM_015283974, XM_015283975, XM_015283976, XM_015283977, XM_015284730, XM_015284806, XM_015284959, XM_015284964, XM_015284965, XM_015284966, XM_015284967, XM_015284971, XM_015285404, XM_015285483, XM_015285685, XM_015285688, XM_015286149, XM_015286151, XM_015286152, XM_015286154, XM_015286157, XM_015286512, XM_015286513, XM_015286808,
XM_015286809, XM_015287408, XM_015287409, XM_015287410, XM_015287411, XM_015287413, XM_015287415, XM_015287416, XM_015287417, XM_015287418, XM_015287421, XM_015287423, XM_015287424, XM_015287426, XM_015287427, XM_015287428, XM_015287429, XM_015287430, XM_015287440, XM_015287441, XM_015287594, XM_015287964, XM_015287972, XM_015288100, XM_015288147,
XM_015288148, XM_015288150, XM_015288151, XM_015288153, XM_015288155, XM_015288156, XM_015288157, XM_015288164, XM_015288169, XM_015288175, XM_015288177, XM_015288180, XM_015288190, XM_015288396, XM_015288397, XM_015288794, XM_015288799, XM_015288805, XM_015288813, XM_015288859, XM_015288860, XM_015288961, XM_015288966, XM_015289726, XM_015289832,
XM_015289942, XM_015290295, XM_015290300, XM_015290301, XM_015290302, XM_015290375, XM_015290427, XM_015290428, XM_015290433, XM_015290490, XM_015290532, XM_015290534, XM_015290535, XM_015290536, XM_015290537, XM_015290538, XM_015290539, XM_015290540, XM_015290541, XM_015290666, XM_015290667, XM_015290668, XM_015290669, XM_015290670, XM_015290671,
XM_015290672, XM_015290673, XM_015290674, XM_015290677, XM_015290678, XM_015290681, XM_015290684, XM_015290692, XM_015291203, XM_015291310, XM_015291361, XM_015291362, XM_015291363, XM_015291396, XM_015291398, XM_015291728, XM_015292118, XM_015292625, XM_015292626, XM_015293455, XM_015293464, XM_015293465, XM_015293508, XM_015293882, XM_015293884,
XM_015293885, XM_015293930, XM_015293968, XM_015294037, XM_015294532, XM_015294536, XM_015294808, XM_015294874, XM_015295215, XM_015295220, XM_015295435, XM_015295993, XM_015296519, XM_015296731, XM_015297371, XM_015297806, XM_416018, XM_416756, XM_417378, XM_418864, XM_418978, XM_421849, XM_421946, XM_423762, XM_424842
